NADP binding
Escherichia coli K-12, Gene Ontology annotations

Binding to nicotinamide-adenine dinucleotide phosphate, a coenzyme involved in many redox and biosynthetic reactions; binding may be to either the oxidized form, NADP+, or the reduced form, NADPH.

Identifier: GO:0050661
Synonyms: nicotinamide adenine dinucleotide phosphate binding
Parent terms: is a adenyl nucleotide binding
Child terms with annotated genes: NADP+ binding (7); NADPH binding (3)
Aspect: molecular function
Evidence codes: IBA biological aspect of ancestor; IDA direct assay; IEA electronic annotation

Genes annotated directly (9):
- folA (dihydrofolate reductase): enables, IEA; IBA
- panE (2-dehydropantoate 2-reductase): enables, IDA PMID:10736170; IBA
- gabD (succinate-semialdehyde dehydrogenase (NADP(+)) GabD): enables, IDA PMID:20174634
- ribD (fused diaminohydroxyphosphoribosylaminopyrimidine deaminase/5-amino-6-(5-phosphoribosylamino)uracil reductase): enables, IDA PMID:18500821; IEA
- ilvC (ketol-acid reductoisomerase (NADP(+))): enables, IDA PMID:23036858
- yfdG (putative bactoprenol-linked glucose translocase): enables, IDA PMID:1990004
- gnd (6-phosphogluconate dehydrogenase, decarboxylating): enables, IEA; IBA
- fabG (3-oxoacyl-): enables, IDA PMID:15016358
- pntA (pyridine nucleotide transhydrogenase subunit alpha): enables, IDA PMID:16083909; IBA

Genes annotated directly: enables, IEA (19):
- ygbJ (putative L-threonate dehydrogenase)
- hemA (glutamyl-tRNA reductase)
- metL (fused aspartate kinase/homoserine dehydrogenase 2)
- aroE (shikimate dehydrogenase)
- wrbA (NAD(P)H:quinone oxidoreductase)
- gapA (glyceraldehyde-3-phosphate dehydrogenase A)
- proA (glutamate-5-semialdehyde dehydrogenase)
- zwf (NADP(+)-dependent glucose-6-phosphate dehydrogenase)
- asd (aspartate-semialdehyde dehydrogenase)
- rfaD (ADP-L-glycero-D-mannoheptose 6-epimerase)
- dapB (4-hydroxy-tetrahydrodipicolinate reductase)
- pntB (pyridine nucleotide transhydrogenase subunit beta)
- cysI (sulfite reductase, hemoprotein subunit)
- yihU (3-sulfolactaldehyde reductase)
- garR (tartronate semialdehyde reductase)
- thrA (fused aspartate kinase/homoserine dehydrogenase 1)
- nirB (nitrite reductase (NADH) large subunit)
- gor (glutathione reductase (NADPH))
- glxR (tartronate semialdehyde reductase 2)

Complexes and other annotated entities (1):
- NAD(P) transhydrogenase complex: enables, IDA PMID:8941721

Further genes annotated to more specific terms (6):
- gmd (GDP-mannose 4,6-dehydratase)
- cysJ (sulfite reductase, flavoprotein subunit)
- argC (N-acetylglutamylphosphate reductase)
- fcl (GDP-L-fucose synthase)
- dxr (1-deoxy-D-xylulose 5-phosphate reductoisomerase)
- bdcA (c-di-GMP-binding biofilm dispersal mediator protein)
